Organism: Rattus norvegicus
Source: Alliance of Genome Resources disease annotations
Evidence codes: IEA electronic annotation

Associated genes (9):
- Ins2 (insulin 2): implicated via orthology, IEA based on Ins2 (Mmu)
- Hnf4g (hepatocyte nuclear factor 4, gamma): implicated via orthology, IEA based on Hnf4 (Dme)
- Mafa (MAF bZIP transcription factor A): implicated via orthology, IEA based on Mafa (Mmu)
- Hnf1a (HNF1 homeobox A): implicated via orthology, IEA based on HNF1A (Hsa)
- Abcc8 (ATP binding cassette subfamily C member 8): implicated via orthology, IEA based on ABCC8 (Hsa)
- Gck (glucokinase): implicated via orthology, IEA based on GLK1 (Sce)
- Hnf4a (hepatocyte nuclear factor 4, alpha): implicated via orthology, IEA based on Hnf4 (Dme)
- Pdx1 (pancreatic and duodenal homeobox 1): implicated via orthology, IEA based on Pdx1 (Mmu)
- Tgm2 (transglutaminase 2): implicated via orthology, IEA based on Tgm2 (Mmu)

Further genes annotated to more specific terms (9):
- Appl1 (adaptor protein, phosphotyrosine interacting with PH domain and leucine zipper 1)
- Blk (BLK proto-oncogene, Src family tyrosine kinase)
- Cel (carboxyl ester lipase)
- Hnf1b (HNF1 homeobox B)
- Ins1 (insulin 1)
- Kcnj11 (potassium inwardly-rectifying channel, subfamily J, member 11)
- Klf11 (KLF transcription factor 11)
- Neurod1 (neuronal differentiation 1)
- Pax4 (paired box 4)

Disease: maturity-onset diabetes of the young
A diabetes mellitus that has material basis in autosomal dominant inheritance of mutations in the MODY genes impacting beta-cell function, typically occurring before 25 years of age and caused by primary insulin secretion defects.
Identifier: DOID:0050524
Synonyms: Mason-type diabetes; maturity-onset diabetes mellitus in young; MODY
Parent terms: is a autosomal dominant disease; is a diabetes mellitus
Child terms with annotated genes: Fanconi renotubular syndrome 4 (1); maturity-onset diabetes of the young type 1 (2); maturity-onset diabetes of the young type 2 (1); renal cysts and diabetes syndrome (1); maturity-onset diabetes of the young type 3 (1); maturity-onset diabetes of the young type 4 (1); maturity-onset diabetes of the young type 6 (1); maturity-onset diabetes of the young type 8 (1); maturity-onset diabetes of the young type 7 (1); maturity-onset diabetes of the young type 9 (1); maturity-onset diabetes of the young type 10 (2); maturity-onset diabetes of the young type 11 (1); maturity-onset diabetes of the young type 13 (1); maturity-onset diabetes of the young type 14 (1)
